Relations of Homo sapiens HLA-DQA1 in MSigDB transcription factor motif sets, through Pathway Commons

HLA-DQA1 has its expression controlled by IRF1.